# ESX1-19796622 (part 1 of 3)

Organism: Mus musculus
Source: Enrichr library ESCAPE
Set type: gene sets from embryonic stem cell studies: binding targets, perturbation responses, interactions and screen hits
Resource: http://www.maayanlab.net/ESCAPE/

Up-regulated or higher (3167):
0610009L18Rik, 0610030E20Rik, 0610040B10Rik, 1110034N17Rik, 1110065P20Rik, 1500002C15Rik, 1700003E16Rik, 1700003F12Rik, 1700009N14Rik, 1700013G24Rik, 1700013H16Rik, 1700016G22Rik, 1700016J18Rik, 1700016P03Rik, 1700018M17Rik, 1700024F20Rik, 1700026J14Rik, 1700027A07Rik, 1700028I16Rik, 1700030J22Rik, 1700037C18Rik, 1700048O20Rik, 1700052I22Rik, 1700052K11Rik, 1700056E22Rik,
1700066B17Rik, 1700086O06Rik, 1700088E04Rik, 1700102P08Rik, 1810019D21Rik, 1810059C17Rik, 2010205J10Rik, 2200002D01Rik, 2200002J24Rik, 2210039B01Rik, 2210406O10Rik, 2210408F21Rik, 2210416O15Rik, 2310014F06Rik, 2310030G06Rik, 2310065F04Rik, 2410124H12Rik, 2500004C02Rik, 2510009E07Rik, 2610008E11Rik, 2610035D17Rik, 2810029C07Rik, 2810047J09Rik, 2900022M12Rik, 2900026A02Rik,
2900041M22Rik, 3110005L24Rik, 3110006O06Rik, 3300002I08Rik, 3830408C21Rik, 4632433K11Rik, 4732416N19Rik, 4732440D04Rik, 4732465J04Rik, 4833412C05Rik, 4833414E09Rik, 4833418N02Rik, 4833419F23Rik, 4833432E10Rik, 4833438C02Rik, 4833445I07Rik, 4833447P13Rik, 4930412M03Rik, 4930421J07Rik, 4930423K06Rik, 4930426I24Rik, 4930430O22Rik, 4930506C21Rik, 4930522L14Rik, 4930523C07Rik,
4930533B18Rik, 4930539J05Rik, 4930579K19Rik, 4930590L20Rik, 4930599N23Rik, 4931406H21Rik, 4931420L22Rik, 4933405L10Rik, 4933406C10Rik, 4933409K07Rik, 4933412E12Rik, 4933413J09Rik, 4933421I07Rik, 4933421O10Rik, 4933424G06Rik, 4933428G20Rik, 4933431E20Rik, 4933440M02Rik, 5031434O11Rik, 5031439G07Rik, 5033430I15Rik, 5430400D12Rik, 5430427N15Rik, 5730416F02Rik, 5730416O20RIK,
5730424H11Rik, 5830407P18Rik, 5830409B07Rik, 5830426C09Rik, 5830433I10Rik, 6030438J01, 6030445D17Rik, 6030487A22Rik, 6230400D17Rik, 6230426I18Rik, 6330403L08Rik, 6330409D20Rik, 6330562C20Rik, 6430548M08Rik, 6430571L13Rik, 8030474K03Rik, 8430408J09Rik, 8430429K09Rik, 9030625G05Rik, 9130004C02Rik, 9130230L23Rik, 9330112F22Rik, 9330159N05Rik, 9330160F10Rik, 9430027B09Rik,
9430065F17Rik, 9430078G10Rik, 9430088L24Rik, 9530039L23Rik, 9530068E07Rik, 9530082P21Rik, 9630013K17Rik, 9930012K11Rik, A030001D20Rik, A030005L19Rik, A230048O21Rik, A230087F16Rik, A230107N01Rik, A330048O09Rik, A330094K24Rik, A430033K04Rik, A430061O12Rik, A430108G06Rik, A430110L20Rik, A4galt, A630014C17Rik, A630044M17Rik, A630091E08Rik, A730011C13Rik, A730018C14Rik,
A830005F24Rik, A830008E24Rik, A830052D11Rik, A830058I18Rik, A930001C03Rik, A930007I19Rik, AA415398, AA986860, Aacs, Aamdc, AB041803, Abat, Abca3, Abca5, Abca7, Abcb6, Abcb9, Abcc3, Abcd1, Abcg4, Abcg5, Abhd16a, Abhd2, Abhd3, Abhd4,
Abl1, Ablim1, Ablim2, Abtb2, Acaa2, Acad12, Acadvl, Acap1, Acot11, Acot12, Acox1, Acp2, Acp3, Acp4, Acp5, Acsbg1, Acss1, Acta1, Acta2, Actg1, Actg2, Actn2, Acy3, Adam10, Adam15,
Adam19, Adam1a, Adam8, Adam9, Adamts12, Adamts7, Adamtsl4, Adap2, Adck2, Add3, Adgra2, Adgre5, Adgrg1, Adm, Adora1, Adra2b, Adss1, Aebp2, Afap1, Afap1l1, Afap1l2, Afmid, Afp, Agbl2, Agbl3,
Ager, Ago1, Ago4, Agpat3, Agrn, Agrp, Ahcyl1, Ahnak, Ahnak2, AI132487, AI317395, AI413194, AI413582, AI464131, AI661453, AI836003, AI848258, Aif1l, Aifm1, Aifm2, Airn, Ak5, Ak8, Akap5, Akr1a1,
Akr1b7, Akr1c14, Akr1cl, Akt1, Akt2, Aldh1b1, Aldh1l1, Aldh3b2, Aldh5a1, Alox12e, Alpk1, Alpl, Amdhd2, Amfr, Amigo3, Ammecr1l, Amn, Amotl1, Amotl2, Amy1, Amy2b, Anapc10, Anapc11, Anapc2, Ank3,
Ankk1, Ankrd1, Ankrd2, Ankrd42, Ankrd44, Anks3, Anks6, Ano10, Ano6, Antxr2, Anxa1, Anxa2, Anxa3, Anxa4, Anxa5, Anxa9, Aoc2, Aoc3, Aopep, Aox1, Aox3, Ap1s1, Ap3b2, Ap3m2, Ap5s1,
Apeh, Aph1b, Apip, Apobec1, Apobec2, Apobr, Apoc1, Apoc4, Apof, Apon, App, Aqp2, Aqp3, Aqp7, Aqp9, Araf, Arap3, Arf2, Arf5, Arfgap3, Arhgap1, Arhgap18, Arhgap10, Arhgap21, Arhgap22, Arhgap24,
Arhgap27, Arhgap29, Arhgap33, Arhgap4, Arhgap42, Arhgap6, Arhgap9, Arhgef16, Arhgef17, Arhgef5, Arhgef6, Arid3a, Arid5a, Arl2bp, Arl4c, Arl5c, Armc2, Armc7, Armcx3, Arpc1b, Arpc2, Arpc5, Arpin, Arrb1, Arsa,
Arsb, Arsi, Art4, Art5, Artn, Arvcf, Asah2, Asb10, Asb13, Asb5, Asb8, Asb9, Ascl2, Bnc1, Asl, Aspg, Ass1, Atat1, Atf3, Atf7, Atg16l2, Atg2a, Atg4c, Atn1, Atp11a,
Atp13a2, Atp1a1, Atp1a2, Atp1b1, Atp2a1, Atp2b4, Atp2c2, Atp6ap1, Atp6v0e2, Atp6v1c2, Atp9a, Atxn1, Atxn10, Atxn7, AU015836, AU021092, AU040320, AV249152, AW112010, AW555464, AW822252, Axl, B230208H11Rik, B230311B06Rik, B2m,
B330016D10Rik, B3gat2, B3gat3, B3gnt8, B430105G09Rik, B4galt1, B4galt4, B4galt5, B4galt6, B930001P03Rik, B930049P21Rik, B930095G15Rik, B9d2, Baalc, Bace1, Bace2, Bach2, Bad, Bag3, Bahd1, Baiap2l1, Baiap3, Barx1, Batf3, BB166591,
Bbs12, Bbs7, Bbx, BC005764, BC006779, BC016495, BC018465, BC019510, BC021614, BC021767, BC022960, BC024137, BC026513, BC027072, BC030343, BC030499, BC031353, BC034090, BC037703, BC039632, BC043934, BC046404, BC048679, BC049715, BC051019,
BC051142, BC057022, BC060267, BC089491, Bcan, Bcar1, Bcl11b, Bcl2l1, Bcl2l11, Bcl6, Bcl7c, Bcl9l, Bcor, Bdkrb2, Becn2, Bend6, Bex1, Bex2, Bex3, Bgn, Bhlhe40, Bhlhe41, Bhmt, Bhmt2, Bik,
Bin1, Bin2, Birc2, Blvra, Blvrb, Bmf, Bmp1, Bmp7, Bmp8b, Bmpr1a, Bmpr2, Borcs7, Brdt, Brme1, Btg1, Btg1c, Btg2, Btn1a1, Btnl1, Btrc, C030005H24Rik, C030018P15Rik, C030027H14Rik, C130021I20Rik, C130040N14Rik,
C130075A20Rik, C130081A10Rik, C130089K02Rik, C130098C10Rik, C1ql2, C1qtnf12, C1qtnf6, C1ra, C1s1, C230013L11Rik, C230053D17Rik, C230062I16Rik, C230075M21RIK, C330026H20Rik, C430042M11Rik, C430045I18Rik, C530005A16Rik, C5ar2, C730014E05Rik, C730034F03Rik, C77614, C77905, C78662, C78900, C87499,
Ca15, Ca4, Cables1, Cacfd1, Cacna1g, Cacnb3, Cadm4, Cald1, Calhm5, Calm3, Calm5, Calr3, Calr4, Caly, Camk1, Camk2a, Camk2n1, Camk2n2, Camsap3, Cand2, Cap2, Capg, Capn1, Capn2, Capn5,
Capns1, Card10, Card19, Carns1, Casc3, Caskin2, Casp6, Casp9, Cast, Casz1, Catsper2, Catsperg1, Cav1, Cav2, Cavin1, Cavin3, Cbfa2t3, Cbx8, Ccdc120, Ccdc154, Ccdc159, Ccdc33, Ccdc39, Ccdc62, Ccdc68,
Ccdc80, Ccdc82, Ccdc92b, Cchcr1, Ccl17, Ccl2, Ccn1, Ccn2, Ccn4, Ccn5, Ccna1, Ccnd2, Ccng2, Ccnjl, Ccr7, Ccs, Cd151, Cd164l2, Cd248, Cd24a, Cd27, Cd274, Cd276, Cd302, Cd40,
Cd44, Cd46, Cd52, Cd55, Cd55b, Cd63, Cd74, Cd82, Cd83, Cd8a, Cd9, Cd99l2, Cda, Cdan1, Cdc25c, Cdc26, Cdc42bpb, Cdc42ep1, Cdc42ep2, Cdca3, Cdcp1, Cdh11, Cdhr4, Cdhr5, Cdip1,
Cdk15, Cdk5, Cdkl1, Cdkl3, Cdkn1a, Cdkn2a, Cdkn2b, Cdkn3, Cdx1, Cdx2, Ceacam10, Cebpa, Cebpb, Cebpzos, Cela1, Celrr, Cep112, Cep250, Cep350, Cep83os, Cercam, Cers4, Cetn4, Cfap157, Cfap161,
Cfap45, Cfap68, Cfap96, Cfl2, Cgn, Cgref1, Cgrrf1, Ch25h, Chct1, Chdh, Chi3l1, Chkb, Chmp4b, Chpf2, Chpt1, Chrdl2, Chrm1, Chrna4, Chrnb1, Chrnb2, Chst1, Chst11, Chst12, Chst14, Chst2,
Chst8, Ciao2a, Cib1, Cib2, Cidea, Cideb, Cimip2b, Cimip3, Cimip4, Cited1, Cited4, Ciz1, Ckb, Ckmt1, Ckmt2, Clcc1, Clcn4, Cldn23, Cldn3, Cldn4, Cldn5, Cldn6, Cldn7, Clic1, Clic4,
Clic5, Clic6, Clip2, Cln3, Cln6, Clu, Cmbl, Cmtm3, Cmtm5, Cmtm7, Cmtm8, Cnbd2, Cnksr1, Cnn1, Cnn2, Cnn3, Cnppd1, Cnst, Cntd1, Cntln, Cntn6, Cntnap2, Coasy, Col11a1, Col11a2,
Col12a1, Col13a1, Col16a1, Col20a1, Col22a1, Col24a1, Col26a1, Col4a1, Col4a2, Col4a5, Col5a1, Col5a2, Col5a3, Col7a1, Col9a2, Commd3, Comp, Comt, Coq10a, Coro1b, Coro2a, Coro7, Cotl1, Cox14, Cox7a1,
Cox7a2l, Cplx3, Cpm, Cpped1, Cpt1a, Cpt1b, Cpt2, Cpz, Crabp2, Cracr2b, Crat, Crb2, Crb3, Creb3, Creb3l2, Creb3l4, Creb5, Crebl2, Creg1, Creg2, Crip1, Crip2, Crisp4, Crispld2, Crlf2,
Crtc3, Cryab, Cryba1, Cryge, Crygf, Crygn, Csf1, Csf2ra, Csnk1a1, Csnk1e, Cspg4, Csrp1, Csrp3, Cst3, Cst9, Cstad, Cstb, Cstdc1, Ct45a, Ct55, Ctdsp1, Ctdsp2, Ctdspl, Ctf1, Ctla2a,
Ctla2b, Ctps2, Ctr9, Ctsc, Ctsd, Ctsh, Ctsk, Ctsl, Cttnbp2, Cuedc1, Cul4b, Cul7, Cutal, Cux2, Cwh43, Cx3cl1, Cxcl1, Cxcl10, Cxcl11, Cxcl12, Cxcl16, Cyb561a3, Cyb5r3, Cyba, Cygb,
Cym, Cyp2a5, Cyp2d26, Cyp4f41-ps, Cyp4v3, Cyp51, Cyrib, Cys1, Cystm1, Cyth1, Cyth3, D030041H20RIK, D030059C06Rik, D130076A03Rik, D17Ertd165e, D230022J07Rik, D230046O15Rik, D2hgdh, D430019H16Rik, D530037H12Rik, D5Ertd579e, D630003M21Rik, D630024D03Rik, D630036G22Rik, D630045J12Rik,
D7Zem2, D830014E11Rik, Daam1, Dab2, Dag1, Dand5, Dapk2, Dbi, Dbndd2, Dcaf10, Dctn1, Dctn2, Dctn4, Ddah2, Ddb1, Ddit4, Ddr1, Defa5, Defb15, Defb36, Defb42, Dennd1c, Dennd2a, Dennd2b, Dennd3,
Dennd5a, Dennd6a, Depdc5, Des, Dgka, Dhcr7, Dhh, Dhx58, Dip2a, Dixdc1, Dkk3, Dkkl1, Dleu2, Dlg5, Dlk2, Dlx1, Dlx1as, Dlx2, Dlx3, Dlx4, Dlx4os, Dmgdh, Dmkn, Dmpk, Dmrt1,
Dmrt2, Dmrt3, Dmrta2, Dnaaf1, Dnaaf9, Dnah1, Dnah10, Dnah2, Dnah2os, Dnai1, Dnai4, Dnajb13, Dnajb4, Dnajc18, Dnajc22, Dnajc28, Dnase1l1, Dnase1l2, Dnhd1, Dnm2, Dnpep, Dohh, Dok4, Dok5, Dok7,
Dolk, Dpf3, Dpp8, Dppa3, Dpysl2, Dram1, Dram2, Drc4, Drd4, Dsc2, Dse, Dsg2, Dspp, Dstyk, Dtnbp1, Dubr, Dusp1, Dusp10, Dusp14, Dusp16, Dusp18, Dusp19, Dusp22, Dusp5, Dusp8,
Dusp9, Dync1h1, Dync2i1, Dync2li1, Dynll2, Dynlt1b, Dynlt3, Dysf, Dzip1l, E030011O05Rik, E030044B06Rik, E030047P09Rik, E130006N16RIK, E130018N17Rik, E230006M18Rik, E230012P03, E330013P08Rik, E330020D12Rik, E330022O07, Eaf2, Ebi3, Ebp, Ece1, Echdc2, Eci2,
Eci3, Ecscr, Edem2, Edn1, Eef1g, Eeig1, Eepd1, Efcab10, Efcab11, Efcab9, Efemp2, Efhc1, Efhd2, Efna1, Efnb1, Efnb3, Efs, Egfl8, Egfr, Egln1, Ehd1, Ehd2, Lbp, Ehhadh, Eid3, Eif2ak2,
Eif4e1b, Eif4e3, Eldr, Elf3, Elf4, Elk4, Elmo3, Eln, Elovl1, Elp4, Emc7, Eml3, Eml6, Emp2, Emp3, Endod1, Endou, Enho, Enkur, Enpp4, Enpp5, Entpd1, Entpd2, Entpd3, Entpd5,
Entpd7, Eogt, Ep300, Nbl1, Epb41l1, Ephb3, Ephb4, Ephx3, Epm2aip1, Eppk1, Eps8l2, Erap1, Erbb2, Erbb3, Erbin, Erc1, Ercc5, Erlin1, Ermn, Ern1, Ern2, Errfi1, Esd, Espn, Esx1, Etfdh,
Ethe1, Etnk1, Ets1, Ets2, Eva1a, Eva1b, Eva1c, Exd1, Exoc3l4, Exoc7, Extl1, Extl2, Eya2, Eya4, F10, Fabp12, Fabp3, Fabp4, Fads1, Fads2, Fads3, Fads6, Fahd2a, Fam110a, Fam110c,
Fam114a1, Fam120aos, Fam120b, Fam131c, Fam13a, Fam151b, Fam161a, Fam169b, Fam171a1, Fam187b, Fam20b, Fam216a, Fam219a, Fam229a, Fam234a, Fam236c, Fam3a, Fam53b, Fam81a, Farp1, Farp2, Fasl, Fas, Fbf1, Fbxl12,
Fbxl2, Fbxl20, Fbxl8, Fbxl9, Fbxo10, Fbxo31, Fbxo36, Fbxo43, Fbxo47, Fbxw4, Fbxw8, Fcgbp, Fcgr3, Fcgrt, Fcmr, Fdft1, Fdps, Fdxr, Fes, Fez2, Fgd3, Fgf13, Fgfbp3, Fgfr1, Fgfr4,
Fhdc1, Fhip1a, Fhip2b, Fhl2, Fhl4, Fhod1, Fibin, Firre, Flii, Flnb, Flnc, Flrt3, Flt1, Flvcr2, Fmo5, Fndc3b, Fndc5, Fos, Fosl1, Fosl2, Foxc1, Foxc2, Foxf2, Foxj2, Foxl2,
Foxo4, Fras1, Frat1, Frk, Frmd6, Frmd8, Frmpd1, Fsd2, Fstl3, Fth1, Fuca2, Furin, FUT10, Fut4, Fyttd1, Fzd2, Fzr1, G0s2, G6pc3, Gabarap, Gabarapl1, Gabarapl2, Gadd45b, Gal3st1, Gal3st4,
Galns, Galnt7, Galr2, Garin5a, Gata2, Gata3, Gata4, Gata5, Gata6, Gba1, Gbp2, Gbp2b, Gbp3, Gbp6, Gca, Gchfr, Gcm2, Gcnt2, Gcnt3, Gdap1l1, Gdap5, Gde1, Gdf5, Gdpd3, Gdpd5,
Gfi1b, Gfpt1, Ggt6, Ggta1, Ghrl, Gipc2, Gja4, Gjb2, Gjb5, Gkap1, Gla, Glipr2, Glis2, Glis3, Glrx, Glt28d2, Glt8d1, Gltpd2, Glud1, Gm10010, Gm10643, Gm11545, Gm12070, Gm12264, Gm13032,
Gm13344, GM1387, Gm14137, Gm15417, Gm20556, Gm266, Gm2a, Gm32819, Gm4779, Gm4890, Gm5190, Gm5785, Gm6684, Gm8850, Gmfg, Gmip, Gml2, Gna15, Gnai2, Gnas, Gnb2, Gnb4, Gng12, Gnrh1, Golm1,
Got1l1, Gpat3, Gpatch2l, Gpm6a, Gpr137, Gpr137b-ps, Gpr146, Gpr153, Gpr156, Gpr162, Gpr171, Gpr20, Gpr21, Gpr27, Gpr37l1, Gprasp3, Gprc5a, Gprc5c, Gprin2, Gps2, Gpsm1, Gpsm2, Gpsm3, Gpx3, Gpx7,
Gpx8, Gramd1a, Gramd4, Grcc10, Greb1, Grem2, Grhl3, Gria3, Grid2, Grik3, Grik4, Grin3b, Grina, Grk3, Grk4, Grn, Gsap, Gsdmd, Gse1, Gsk3b, Gsn, Gstk1, Gstm1, Gstm2, Gstm3,
Gstm5, Gstm6, Gstm7, Gsto2, Gstz1, Gtpbp2, Guca2a, Gucd1, Gulo, Gxylt1, Gyg1, Gzmm, H2-D4, H2-K2, H2-M10.2, H2-M2, H2-Q1, H2-Q10, H2-Q5, H2-Q6, H2-T22, H2az2, H6pd, Hacd2, Hacd4,
Hacl1, Hacl2, Haghl, Hand1, Hapln3, Hat1, Hbb-b1, Hbb-bh1, Hbegf, Hbp1, Hcfc1r1, Hcfc2, Hdac6, Hdac7, Hdhd3, Hebp1, Hebp2, Hectd1, Heg1, Helz, Heph, Hes1, Hexim1, Heyl, Hgsnat,
Hhat, Hhipl1, Hic2, Higd1a, Higd1b, Hip1, Hipk3, Hivep2, Hivep3, Hk1, Hkdc1, Hlx, Hmcn1, Hmg20b, Hmga2, Hmgb3, Hmgcl, Hmgcr, Hmgcs1, Hmgn5, Hmx2, Hnrnpa0, Hoga1, Homez, Hoxa1,
Hoxa11os, Hoxa3, Hoxb13, Hoxc10, Hoxc11, Hoxc12, Hoxc13, Hoxc6, Hoxc8, Hoxc9, Hoxd8, Hp1bp3, Hpn, Hps6, Hpse, Hpx, Hrc, Hrct1, Hrh3, Hs3st6, Hs6st1, Hsbp1, Hscb, Hsd11b2, Hsdl1,
Hsh2d, Hspa12a, Hspa12b, Hspa2, Hspb2, Hspb8, Htr1d, Htra1, Hyal1, Hyal3, Hyi, Icam4, Id1, Id2, Id4, Idh1, Idh2, Idi1, Ido1, Ido2, Idua, Ier3, Ier5, Ier5l, Iffo1,
Iffo2, Ifi27, Ifi30, Ifi35, Ifih1, Ifngr1, Ifnlr1, Ift122, Ift140, Ift25, Ift43, Ift81, Igf1r, Igf2os, Igfbp4, Igfbp5, Igh-V3660, Igkv1-132, Igkv4-92, Igsf3, Igsf9, Igtp, Ikbke, Ikzf4, Il10ra,
Il10rb, Il11, Il11ra1, Il11ra2, Il15, Il15ra, Il17f, Il17rb, Il17rc, Il18, Il18bp, Il24, Il4i1, Ildr1, Ilk, Immp2l, Inafm1, Inafm2, Inca1, Inha, Inhba, Inhca, Inka1, Inpp4a, Inpp5a,
Inpp5j, Insl6, Insyn1, Ipp, Iqcf1, Iqsec1, Irag1, Irf2, Irf2bp2, Irf5, Irf6, Irgm2, Irgq, Irs2, Irs3, Irx3, Irx4, Isg15, Isl1, Isl2, Isoc2b, Itga11, Itga2b, Itga3, Itgav,
Itgb1, Itgb1bp2, Itgb6, Itih5, Itm2b, Itpkb, Itpr3, Itpr3os, Itpripl2, Itsn1, Jade3, Jak2, Jak3, Jakmip1, Jdp2, Jph2, Jrkl, Jun, Jund, Kank1, Kank4, Katnal2, Kazald1, Kazn, Kcna6,
Kcnc1, Kcnc4, Kcnd1, Kcne5, Kcng3, Kcnh1, Kcnh3, Elk3, Kcnj10, Kcnj4, Kcnk6, Kcnmb4, Kcnmb4os2, Kcnn1, Kctd1, Kctd10, Kctd15, Kctd19, Kctd2, Kctd7, Kdelr1, Kdf1, Kdm4d, Keap1, Khdc3,
Khk, Khnyn, Kif1b, Kif1c, Mpp1, Kif24, Kif26b, Kif27, Kif28, Kif9, Kirrel1, Kiss1r, Kiz, Klf13, Klf6, Klf7, Klhdc1, Klhdc7a, Klhdc8b, Klhdc9, Klhl26, Klhl3, Klhl30, Klhl42, Klk15,
Klk1b11, Klk1b22, Klk1b26, Klk1b3, Klk1b4, Klk5, Klk6, Klk7, Kmt2e, Krcc1, Kremen2, Krt15, Krt18, Krt19, Krt1c, Krt20, Krt5, Krt6a, Krt7, Krt8, Krt9, Lactb, Lag3, Lama4, Lama5,
Lamb3, Lamc1, Lamc2, Lamp2, Lancl3, Larp6, Lasp1, Lats2, Lax1, Lcat, Lclat1, Lcor, Lct, Ldhb, Ldhc, Ldlrad2, Ldlrad4, Ldlrap1, Letm2, Letmd1, Lfng, Lgals1, Lgals2, Lgals6, Lgals7,
Lgals8, Lgi3, Lgmn, Lhfpl1, Lhfpl2, Lhx1, Lhx5, Lhx9, Lif, Lim2, Limd1, Limk2, Lims2, Lipg, Litaf, Lix1l, Llgl2, Lman1l, Lman2, Lmbrd1, Lmcd1, Lmna, Lmntd2, Lmo7, Lnx1,
LOC330599, LOC381967, LOC433944, LOC552880, LOC640739, LOC665635, LOC674794, Lox, Loxl2, Loxl3, Loxl4, Lpar2, Lpar3, Lpgat1, Lpin1, Lpl, Lpp, Lrrn4, Lrfn2, Lrp10, Lrp2, Lrrc15, Lrrc24, Lrrc3, Lrrc46,
Lrrc73, Lrrc8a, Lrrc8c, Lrrc8e, Lrrk1, Lrrn4cl, Lsp1, Lta, Ltb4r2, Ltbr, Ltc4s, Luzp1, Lxn, Ly6g6e, Lyn, Lypd3, Lysmd4, Lztr1, Lzts2, Macroh2a1, Madcam1, Maff, Mafk, Magea9, Mageb16,
Magec2, Maged2, Magee1, Magi3, Magt1, Mall, Mamdc2, Maml3, Man1c1, Mansc4, Map1lc3a, Map3k14, Map3k3, Map3k5, Map3k6, Map3k8, Map4k1, Gckr, Map7d1, Mapk8ip2, Mapkapk2, Mapre2, Mapre3, Marcks, Marcksl1,
Masp1, Mat1a, Matcap2, Matn2, Matn4, Mb21d2, Mbd2, Mbl2, Mbnl2, Mcfd2, MCG_21548, Mcoln3, Mdga1, Meak7, Mef2d, Megf8, Meig1, Meiob, Meis3, Meltf, Mesd, Mettl26, Mettl27, Mex3b, Mfge8,
Mfsd11, Mfsd8, Mgarp, Mgat4b, Mgat5, Mgp, Mgrn1, Mgst2, Mical2, Micall1, Micall2, Mid2, Mideas, Mief2, Mindy2, Mip, Mir22hg, Mir503hg, Misp, Misp3, Mkln1, Mlkl, Mlxipl, Mlycd, Mm2pr,
Mmd, Mmd2, Mmel1, Mme, Mmp14, Mmp15, Mmp23, Mmp25, Mmp9, Mnmip1, Mob3a, Mogat1, Mgat1, Mogat2, Morc4, Morn1, Morn5, Morrbid, Mospd1, Mpc2, Mpp4, Mprip, Mpz, Mpzl3, Mrgpra4, Mrgprf,
Mrln, Mroh1, Mroh3, Mroh8, Mrpl14, Mrpl41, Mrtfa, Ms4a4b, Ms4a4d, Msantd1, Msh5, Msl1, Msl3, Msmo1, Msn, Msrb3, Mst1r, Msx2, Mt1, Mt4, Mta3, Mtarc1, Mtarc2, Mtmr11, Mtnr1b,
Muc1, Muc4, Mustn1, Mvb12b, Mvd, Mvp, Mx2, Mxd4, Myadm, Myadml2, Mybpc2, Mybpc3, Mybph, Mycbpap, Myd88, Myh10, Myh9, Myl10, Myl12a, Myl2, Myl3, Myl6b, Myl9, Mylip, Myo18a,
Myo18b, Myo1b, Nmi, Myo1e, Myo1c, Myo1h, Myo5b, Myo5c, Myocd, Myof, Myom2, Myoz1, Myoz3, Nadsyn1, Naga, Nagk, Naglu, Nags, Nanos3, Nat14, NAT6, Nav1, Naxe, Ncapd2, Nck2, Nckap1, Ncmap,
Ncor2, Ndel1, Ndfip1, Ndrg3, Ndst2, Neat1, Nedd9, Neil1, Nek5, Nek6, Nek8, Nenf, Nes, Neurl1a, Nfatc1, Nfatc4, Nfe2, Nfil3, Nfkb2, Nfkbia, Nfkbie, Ngp, Nhsl1, Nhsl3, Niban2,
Nim1k, Ninj1, Nipal4, Nkain4, Nlrp1c-ps, Nlrp4f, Nlrx1, Nme2, Nme5, Nmnat3, Nnat, Nnmt, Noct, Nod2, Nog, Nol3, Nol4l, Nos1ap, Nox4, Noxa1, Npas4, Npb, Npc2, Npl, Nppa,
Nppb, Npr2, Nqo1, Nr1h3, Nr4a1, Tec, Nrarp, Nrbp1, Nrip3, Nrk, Nsd2, Nsd3, Nsdhl, Nsmf, Nsun2, Nt5dc3, Nt5m, Ntf5, Ntn3, Ntrk2, Nts, Nuak1, Nuak2, Nucb1, Nudt13

Study: PMID:19796622
